Disease: brain small vessel disease 6 with leukoencephalopathy
Species: Saccharomyces cerevisiae S288C
Database: Alliance of Genome Resources disease annotations
Description: A brain small vessel disease characterized by central nervous system manifestations, including migraine, stroke, transient movement disorders, gait disturbance, and progressive cognitive decline that has material basis in heterozygous mutation in the CTSA gene on chromosome 20q13.
Identifier: DOID:0061236
Synonyms: brain small vessel disease 6; BSVD6; CARASAL
Parent terms: is a autosomal dominant disease; is a brain small vessel disease
Evidence codes: IEA electronic annotation

Associated genes (2):
- ATG42 (carboxypeptidase C): implicated via orthology, IEA based on CTSA (Hsa)
- PRC1 (carboxypeptidase C PRC1): implicated via orthology, IEA based on CTSA (Hsa)
